GO term: L-homoserine biosynthetic process
Species: Saccharomyces cerevisiae S288C
Database: Gene Ontology annotations
Description: The chemical reactions and pathways resulting in the formation of homoserine, alpha-amino-gamma-hydroxybutyric acid.
Identifier: GO:0009090
Synonyms: homoserine anabolism; homoserine biosynthesis; homoserine formation; homoserine synthesis
Parent terms: is a amino acid biosynthetic process; is a L-homoserine metabolic process; is a non-proteinogenic amino acid biosynthetic process
Aspect: biological process
Evidence codes: IBA biological aspect of ancestor; IDA direct assay; IEA electronic annotation; IMP mutant phenotype; RCA reviewed computational analysis

Genes annotated directly (3):
- HOM6 (homoserine dehydrogenase): involved in, IMP PMID:4380684; IBA; RCA
- HOM2 (aspartate-semialdehyde dehydrogenase): involved in, IMP PMID:4380684; IBA; RCA
- HOM3 (aspartate kinase): involved in, IMP PMID:10509015; IDA PMID:18626862; IMP PMID:18626862; IMP PMID:4380684; 3 more

Genes annotated directly: involved in, RCA (6):
AAT1, AAT2, PYC1, PYC2, THR1, THR4
